Phytolacca americana: curated Gene Ontology annotations
Source: UniProt-GOA
Evidence codes: EXP inferred from experiment; IDA direct assay; IPI physical interaction; ISS sequence or structural similarity

positive regulation of mitotic nuclear division (biological process, GO:0045840)
- Q9AVB0 (Lectin-B): involved in, IDA PMID:7772833
- Q9AYP9 (Lectin-C): involved in, IDA PMID:7772833
- P83790 (Lectin-D2): involved in, IDA PMID:8987560
- P84282 (Lectin-A): involved in, IDA PMID:7772833

chitin binding (molecular function, GO:0008061)
- Q9AVB0: enables, ISS
- Q9AYP9: enables, IDA PMID:7670205
- P83790: enables, IDA PMID:8987560
- P84282: enables, ISS

protein binding (molecular function, GO:0005515)
- PAP2 (Antiviral protein II/III): enables, IPI with UniProtKB:Q8IV20 PMID:31875558

rRNA N-glycosylase activity (molecular function, GO:0030598)
- PAP2: enables, EXP PMID:10403789
- PAP1 (Antiviral protein I): enables, EXP PMID:2930487; enables, EXP PMID:10595542; enables, EXP PMID:10403789
